Organism: Homo sapiens
Source: DisGeNET, all sources
Class: Congenital Abnormality

Score 0.1 to 0.3 (14):
CDC6, CHUK, COX7B, HCCS, ORC1, ORC4, OTX2, PRRX1, CDC45, ORC6, GMNN, NDUFB11, FAM20C, CDT1

Disease: Congenital absence of mandible
UMLS: C0685776
